GO term: endoplasmic reticulum subcompartment
Species: Sus scrofa
Database: Gene Ontology annotations
Description: A distinct region of the endoplasmic reticulum.
Identifier: GO:0098827
Parent terms: is a organelle subcompartment; part of endoplasmic reticulum
Child terms with annotated genes: endoplasmic reticulum membrane (905); terminal cisterna (3); endoplasmic reticulum tubular network (20)
Aspect: cellular component
Further genes annotated only to more specific terms: 911
Evidence codes: IEA electronic annotation

Genes annotated directly (1):
- ATL1 (atlastin GTPase 1): located in, IEA
